Jensen TISSUES
Organism: Homo sapiens
Source: Enrichr
Each entry lists genes or proteins expressed in a tissue or cell type.

Medial_mammillary_nucleus: PHF5A, RD3, AKR1C2, DMTN, TRHDE, SULT4A1
Medial_temporal_lobe: DOP1B, PPRC1, SLC25A3, CA4, CLSTN2, INTS11, ERAL1
Medullary_thyroid_carcinoma_cell: CEACAM4, CHGA, HSA-MIR-9-3P, SSTR2, ASCL1
Melanoblast: SNORD82, PREX1, LRMDA, ADAMTS9, POU3F2
Mesenchymal_epithelium: TGFB1, WT1, FOXF1, HGF, SAP30L, FGF10, RSPO4, PAX2
Mesocarp: PAICS, ABI3, FANCD2, POGK, DLEU1, UBASH3B, HIBCH, CBR4
Messa: CCT2, ABCB1, RCN1, MVP, LANCL2, MX2, LYAR
Metacyclic_form: PTDSS1, LGALS3BP, TEX28P2, TNFRSF10C, APOE, ESYT2, SENP3, RBM6
Middle_cerebral_artery: RTN4, DPYSL2, CRCP, SLC1A2, DCX, AIF1, SLC8A2, SLC8A3
Miracidium: SEPTIN10, EPGN, BABAM2, IFRD2, PERP, MPEG1, SNAI1, TSPAN2
Mlg: NAA20, NAA30, GML, TRR-TCT2, AFMID, SIGLEC12, LRRTM3, PSMC1
Moh: CANT1, DUOXA1, CPSF4, NME4, MOK, ANO4
Mouselcells: SKI, PPP5C, PDE12, DHDH, UBA1
Mr: HIP1, SLC9A3, STPG1, TIPRL, OSR2, DCTPP1, PEX3, PEX16
Ms: DPM2, DPM3, SH3BGRL, KCNJ14, PRSS27, METAP1
Myelin: GAL3ST1, OPALIN, PLLP, PMP2, TSPAN4, GDAP1, CERS2, GLDN
Myometrial_cell_line: RB1, EIF3K, ORAI2, S100A6, OXT, PGR
Myotome: NRK, MYL10, LMCD1, VGLL2, MUTYH, KLHL31
N-27_cell: PPP3CC, BIK, RRAGA, PLEKHM1, NPAS2, YWHAH, PAWR
N18TG2_cell: FAAH, GLYATL3, SMOX, CNRIP1, CNR1, TUSC3, CHAT
NCI-H157_cell: PPP1R13L, TAGLN2, NFATC2IP, ARPC5, TP53BP2, HSPBP1, MTRNR2L4, CERS2
NCI-H1944_cell: CCNA2, PTHLH, HSA-MIR-205-5P, CPT2, HSA-MIR-150-5P, HSA-MIR-23B-3P, HSA-MIR-31-5P
NCI-H1975_cell: TMEM158, AIFM2, TRIM11, FBXO42, TOB1, TMEM45B
NCI-H460_cell: MDC1, KLC4, MIR761, ADPGK, TMEM98
NCI-N87_cell: HSA-MIR-26B-5P, HSA-LET-7I-5P, MIR622, GPR34, HSA-MIR-30B-5P, MUC13, PGA5
NHDF_cell: PSD, GPT2, RAC1, TRIM16, MID2, DEFB105A
NMuMg_cell: PHF3, GALNT17, MGAT4B, INMT, FBXL14, RBM47
NRK_cell: MYO1B, TMEM200B, AKNAD1, TECRL, ARFGAP2, FIBIN
NRK-52E_cell: SCPEP1, TRIM8, SEC16B, UBE2D4, SLC25A11, SLC25A10, SLC25A21, HSA-MIR-224-3P
NS-0_cell: PDIA4, IDI1, UNC50, ST3GAL6, GLUL, HSD17B7
NT2/D1_cell: SOX3, CHKA, SRY, HOXB5, SOX15, HOXB3, NFYA, HOXB6
NTERA-2_cell: HSA-MIR-302B-3P, NR4A2, DTNB, FRMD7, HSA-MIR-367-3P, HSA-MIR-372-3P
Nde: CSNK2A2, NAT10, LRBA, ZC4H2, NDEL1, DISC1, SLC75A1
Nematocyst: SLC35B2, SNORD50A, TPM2, PRF1, CSPG5, EIF4G2
Neocortex: CA13, RMP64, ARHGAP11B, CA4, UNC5D, ENOPH1
Nephroblastoma_cell: RARRES1, PAXIP1, H3C14, NAP1L4, CKS2, HSA-MIR-370-3P
Nervous_system: NID1, SEMA4D, ASPSCR1, SDHD, KIDINS220, SDHB, COLQ
Neural_stem_cell_line: NR4A2, P4HA3, ARHGDIG, OR6A2, CKAP4
Neurilemoma_cell: FA2H, DCAF1, SCHIP1, MSN, NF2, CMBL, IQCJ-SCHIP1
Neuroendocrine_tumor_cell: CNKSR3, BEX2, BEX1, ADGRG4, NKX2-3
